Organism: Homo sapiens
Source: Alliance of Genome Resources disease annotations
Evidence codes: IAGP association of genotype and phenotype

Associated genes (1):
- PITX3 (paired like homeodomain 3): implicated, IAGP

Disease: anterior segment dysgenesis 1
An anterior segment dysgenesis that has material basis in heterozygous mutation in the PITX3 gene on chromosome 10q24.
Identifier: DOID:0080606
Synonyms: ANTERIOR SEGMENT DYSGENESIS 1, MULTIPLE SUBTYPES; ASGD1
Parent terms: is a autosomal dominant disease; is a anterior segment dysgenesis
